Human rhinovirus A25 2C
Homo sapiens, Enrichr library Virus-Host PPI P-HIPSTer 2020

Set type: human proteins that interact, or are predicted to interact, with a virus or viral protein
Resource: http://phipster.org/

Genes (16):
ATM, BRCA1, FN1, GRB2, MSN, PSMC4, PSMC6, SRC, STAT1, STAT3, TAP2, TERF1, TERF2, TK1, UBC, VCP
